GO term: spermine transmembrane transporter activity
Species: Schizosaccharomyces pombe
Database: Gene Ontology annotations
Description: Enables the transfer of spermine from one side of a membrane to the other. Spermine is a polybasic amine found in human sperm, in ribosomes and in some viruses, which is involved in nucleic acid packaging. Synthesis is regulated by ornithine decarboxylase which plays a key role in control of DNA replication.
Identifier: GO:0000297
Parent terms: is a polyamine transmembrane transporter activity
Aspect: molecular function
Evidence codes: IBA biological aspect of ancestor

Genes annotated directly (1):
- SPOM_SPBC409.08 (spermine family transporter): enables, IBA
